adult somatic muscle
Drosophila melanogaster, Alliance of Genome Resources curated wild-type expression

A muscle attached to the inner surface of the adult body wall, extending between articulated or flexibly joined areas, that serves to move the parts of the exoskeleton.

Identifier: FBbt:00058784
Synonyms: adult skeletal muscle
Parent terms: is a somatic muscle; part of adult muscle system
Child terms with annotated genes: adult somatic muscle cell (116); adult somatic muscle of head (10); somatic muscle of neck (7); adult somatic muscle of thorax (106); adult somatic muscle of abdomen (11); ejaculatory bulb muscle (1); temporary eclosion muscle (1)

Genes expressed here (2):
- Ogdh (Oxoglutarate dehydrogenase): (adult stage, in situ reporter) PMID:32383294
- tup (tailup): (adult stage, in situ reporter) PMID:36546531

Further genes annotated to more specific terms (120):
Pglym78, sd, Csp, GluRIIA, ste24a, Act88F, qm, superdeath, mbl, lectin-37Db, Mhcl, htl, tn, Sh, Coq2, Mhc, Syt1, bib, lectin-37Da, Gpdh1, dlg1, Syt12, mbc, Oct-TyrR, cact,
Zasp52, Pgk, Scp1, neur, sls, DAAM, kirre, Zasp66, babo, TpnC41C, Wnt4, Tpi, ewg, CG44247, dpr10, dsx, vg, Atpalpha, SCAR, bru1, Nep4, CG4239, sns, Mlc1, Cyfip,
fln, nrv1, Rbfox1, Dgk, bsf, dpr17, mib2, how, nrm, Vha68-1, Rbf, up, Tm1, Fas2, TBPH, SERCA, Actn, whd, sing, GluRIIE, Zasp67, dia, Oamb, Cbp53E, Cf2,
Bx, Itpr, lbe, salm, Cyt-b5-r, wupA, unc-45, fru, bt, sals, DIP-epsilon, tmod, nerfin-1, GstS1, Mef2, Fkbp12, Tig, RhoGAP68F, Akt, Strn-Mlck, Gapdh1, Opa1, Lectin-galC1, Act79B, Lnk,
ap, nonA, VAChT, Vha16-1, fliI, Klp68D, MnM, ebd1, Obsc, betaTub60D, Pak, Octbeta2R, b, TpnC4, blow, Ald1, cpb, Gdap1, RyR, zormin
